Brain_Levy04_12genes
Homo sapiens, GeneSigDB

Table 3 List of the significantly altered expressed genes in the plexiform neurofibromas associated with MPNST* relative to the plexiform neurofibromas not associated with MPNST *MPNST  malignant peripheral nerve sheath tumor; ROC  receiver operating characteristics; AUC  area under curve. **Mann Whitney U test. ***Median (range) of gene mRNA levels.

Tissue: Brain
Study organism: Human
Platform: RT-PCR
Source paper: PMID 15173083, Table31

Genes (8):
MMP9, GLI1, H19, SHH, CCN2, LIF, NOS3, RASSF3
